microRNA set: interleukin-22 receptor binding (GO:0045518)
Species: Homo sapiens
Database: miEAA, GO Annotations indirect mature

microRNAs (1):
- hsa-miR-335-5p
